Organism: Caenorhabditis elegans
Source: WormEnrichr library Coexpression Predicted GO Biological Process 2018
Set type: genes predicted for the term from their co-expression with genes already linked to it

Genes (97):
- aat-3 (Large neutral amino acids transporter small subunit 1)
- ast-1 (Transcription factor ast-1)
- B0198.3 (Protein kinase domain-containing protein)
- bug-1 (EGF-like domain-containing protein)
- C33A11.2 (Aa_trans domain-containing protein)
- cam-1 (Tyrosine-protein kinase receptor cam-1)
- cap-1 (F-actin-capping protein subunit alpha)
- cdka-1 (Cyclin-dependent kinase 5 activator 1)
- ceh-17 (Homeobox protein ceh-17)
- ceh-20 (Homeobox protein ceh-20)
- ceh-24 (Homeobox protein ceh-24)
- ceh-6 (Homeobox protein ceh-6)
- cfi-1 (AT-rich interactive domain-containing protein cfi-1)
- che-2 (WD_REPEATS_REGION domain-containing protein)
- cls-3 (Protein CLASP-3)
- cmk-1 (Calcium/calmodulin-dependent protein kinase type 1)
- cnt-2 (Arf-GAP with ANK repeat and PH domain-containing protein cnt-2)
- coh-1 (Rad21/Rec8-like protein C-terminal eukaryotic domain-containing protein;Rad21_Rec8 domain-containing protein)
- cpna-5 (Copine family protein 5)
- csk-1 (Serine-threonine/tyrosine-protein kinase catalytic domain-containing protein;Tyrosine-protein kinase csk-1)
- daf-1 (Cell surface receptor daf-1)
- daf-19 (RFX-like transcription factor daf-19)
- daf-3 (Smad protein daf-3)
- dct-1 (NIP3 homolog)
- dep-1 (Receptor-type tyrosine-protein phosphatase dep-1)
- dlg-1 (Disks large homolog 1)
- dpy-23 (AP-2 complex subunit mu)
- dpy-27 (Chromosome condensation protein dpy-27)
- efn-4 (Ephrin-4)
- egl-27 (Egg-laying defective protein 27;GATA-type domain-containing protein)
- eya-1 (Protein phosphatase eya-1)
- F10E7.9 (Amino acid permease/ SLC12A domain-containing protein)
- F47G4.4 (WD_REPEATS_REGION domain-containing protein)
- F54C9.7 (uncharacterized protein)
- fmi-1 (Cadherin EGF LAG seven-pass G-type receptor fmi-1)
- glc-3 (Ig-like domain-containing protein)
- gpa-7 (Guanine nucleotide-binding protein alpha-7 subunit)
- hmg-1.2 (High mobility group protein 1.2)
- hmp-1 (Alpha-catenin-like protein hmp-1;Vinculin)
- hst-3.2 (Sulfotransferase domain-containing protein)
- jac-1 (Fibronectin type-III domain-containing protein;Juxtamembrane domain-associated catenin)
- jnk-1 (Stress-activated protein kinase jnk-1)
- kal-1 (WAP-type 'four-disulfide core)
- klc-2 (Kinesin light chain)
- lad-2 (Ig-like domain-containing protein;Neuroglian)
- ldb-1 (LIM domain-binding protein 1;LIM interaction domain-containing protein)
- let-526 (ARID domain-containing protein)
- lgl-1 (Lethal giant larvae homologue 2 domain-containing protein)
- lim-4 (LIM/homeobox protein lim-4)
- lin-28 (Protein lin-28)
- lin-59 (putative histone-lysine N-methyltransferase lin-59)
- lrch-1 (Calponin-homology (CH) domain-containing protein)
- M03C11.1 (Protein kinase domain-containing protein)
- mab-20 (Semaphorin-2A)
- madd-2 (E3 ubiquitin-protein ligase TRIM9)
- magi-1 (Guanylate kinase;Membrane-associated guanylate kinase, WW and PDZ domain-containing protein 2;PDZ domain-containing protein)
- mapk-15 (Mitogen-activated protein kinase 15)
- marc-5 (RING-CH-type domain-containing protein)
- mbk-2 (Dual specificity tyrosine-phosphorylation-regulated kinase mbk-2)
- mig-10 (Abnormal cell migration protein 10)
- mig-2 (Ras-related C3 botulinum toxin substrate 1;Signal recognition particle protein)
- ogt-1 (UDP-N-acetylglucosamine--peptide N-acetylglucosaminyltransferase;protein O-GlcNAc transferase)
- pag-3 (Zinc finger protein GFI1 homolog pag-3)
- pde-3 (Phosphodiesterase;putative 3',5'-cyclic phosphodiesterase pde-3)
- pkn-1 (protein kinase C)
- plx-2 (Plexin-2)
- pmk-2 (Mitogen-activated protein kinase pmk-2;mitogen-activated protein kinase)
- pmk-3 (Mitogen-activated protein kinase pmk-3;mitogen-activated protein kinase)
- ptp-3 (Tyrosine-protein phosphatase Lar-like;protein-tyrosine-phosphatase)
- qui-1 (Protein qui-1)
- rab-28 (Ras-related protein Rab-28)
- rgs-1 (RGS domain-containing protein;Regulator of G-protein signaling rgs-1)
- rpm-1 (E3 ubiquitin-protein ligase rpm-1)
- sax-3 (Protein sax-3)
- sdn-1 (Syndecan;putative syndecan)
- skr-1 (Skp1-related protein)
- snx-27 (Sorting nexin-27)
- sor-1 (Sop-2-related protein 1)
- spc-1 (Spectrin alpha chain)
- syd-1 (Rho GTPase-activating protein syd-1)
- syd-2 (Liprin-alpha)
- syg-1 (Ig-like domain-containing protein;Synaptogenesis protein syg-1)
- toca-1 (Transducer of Cdc42-dependent actin assembly protein 1 homolog)
- tol-1 (TIR domain-containing protein)
- unc-108 (Ras-related protein Rab-2)
- unc-119 (Protein unc-119)
- unc-18 (Acetylcholine regulator unc-18)
- unc-2 (Voltage-dependent calcium channel type A subunit alpha-1)
- unc-26 (Synaptojanin)
- unc-33 (Amidohydrolase-related domain-containing protein;Protein unc-33)
- unc-5 (Netrin receptor unc-5)
- unc-73 (CRAL-TRIO domain-containing protein;DH domain-containing protein;Rho guanine nucleotide exchange factor 26;Triple functional domain protein)
- unc-86 (Transcription factor unc-86)
- vab-1 (Ephrin receptor 1)
- vab-3 (Paired box protein 6 homolog)
- zag-1 (Zinc finger E-box-binding homeobox protein zag-1)
- zfp-1 (Zinc finger protein zfp-1)

Gene list: cellular protein localization (GO:0034613)
